phospholipid metabolic process
Candida parapsilosis CDC317, Gene Ontology annotations

The chemical reactions and pathways involving phospholipids, any lipid containing phosphoric acid as a mono- or diester.

Identifier: GO:0006644
Synonyms: phospholipid metabolism
Parent terms: is a lipid metabolic process; is a organophosphate metabolic process
Child terms with annotated genes: glycerophospholipid metabolic process (16); inositol phosphoceramide metabolic process (2); phospholipid biosynthetic process (19); phospholipid catabolic process (9); isopentenyl diphosphate metabolic process (2)
Aspect: biological process
Evidence codes: IEA electronic annotation

Genes annotated directly: acts upstream of or within, IEA (5):
- CHO2 (phosphatidylethanolamine N-methyltransferase)
- CPAR2_208120 (phosphatase PAP2 family protein)
- CPAR2_603300 (uncharacterized protein)
- CPAR2_207800 (phosphatase PAP2 family protein)
- TAZ1 (lysophosphatidylcholine acyltransferase)

Further genes annotated to more specific terms (33):
- CHO1 (CDP-diacylglycerol-serine O-phosphatidyltransferase)
- CPAR2_100720 (uncharacterized protein)
- CPAR2_109550 (cardiolipin synthase)
- CPAR2_302800 (uncharacterized protein)
- CPAR2_500260 (CDP-diacylglycerol--inositol 3-phosphatidyltransferase)
- CPAR2_502080 (uncharacterized protein)
- CPAR2_503430 (uncharacterized protein)
- CPAR2_601730 (uncharacterized protein)
- CPAR2_601740 (uncharacterized protein)
- CPAR2_601750 (uncharacterized protein)
- CPAR2_601760 (uncharacterized protein)
- CPAR2_603180 (uncharacterized protein)
- CPAR2_701130 (lysophospholipase family protein)
- CPAR2_703140 (bifunctional diacylglycerol cholinephosphotransferase/ethanolaminephosphotransferase)
- CPAR2_703270 (phosphatidylinositol-3-/phosphoinositide 5-phosphatase)
- FAB1 (1-phosphatidylinositol-3-phosphate 5-kinase)
- HMG1 (hydroxymethylglutaryl-CoA reductase (NADPH))
- INO1 (inositol-3-phosphate synthase)
- MSS4 (1-phosphatidylinositol-4-phosphate 5-kinase)
- MVD (diphosphomevalonate decarboxylase)
- PLB3
- PLB5 (Plb5p)
- PLB51
- PLD1 (phospholipase D)
- PSD1 (phosphatidylserine decarboxylase 1)
- PSD2 (phosphatidylserine decarboxylase 2)
- PTH1 (putative phosphatidate cytidylyltransferase)
- SCS7 (fatty acid alpha-hydroxylase)
- SLC1 (1-acylglycerol-3-phosphate O-acyltransferase)
- SPO1 (putative carboxylic ester hydrolase)
- SPT14 (phosphatidylinositol N-acetylglucosaminyltransferase)
- SUR2 (sphingosine hydroxylase)
- VPS34 (phosphatidylinositol 3-kinase)
